# PMC9528698-NIHMS1835045-supplement-Supp Table 58 4.xlsx-TTN control-Gene TTN

Organism: Homo sapiens
Source: Enrichr library Rummagene kinases
Set type: gene sets mined from supplementary tables of open-access papers
Resource: https://rummagene.com/

Genes (97):
- ABI3BP (ABI family member 3 binding protein)
- ADAMTS5 (ADAM metallopeptidase with thrombospondin type 1 motif 5)
- AFF3 (ALF transcription elongation factor 3)
- ARHGAP10 (Rho GTPase activating protein 10)
- ARL15 (ARF like GTPase 15)
- ATP10A (ATPase phospholipid transporting 10A (putative))
- ATP10D (ATPase phospholipid transporting 10D (putative))
- BICC1 (BicC family RNA binding protein 1)
- BTBD8 (BTB domain containing 8)
- CADPS2 (calcium dependent secretion activator 2)
- CARMIL1 (capping protein regulator and myosin 1 linker 1)
- CFH (complement factor H)
- CLSTN2 (calsyntenin 2)
- CMKLR2 (chemerin chemokine-like receptor 2)
- COL8A1 (collagen type VIII alpha 1 chain)
- COLGALT2 (collagen beta(1-O)galactosyltransferase 2)
- CSGALNACT1 (chondroitin sulfate N-acetylgalactosaminyltransferase 1)
- CYP1B1 (cytochrome P450 family 1 subfamily B member 1)
- CYP4B1 (cytochrome P450 family 4 subfamily B member 1)
- DAPK1 (death associated protein kinase 1)
- DOCK9 (dedicator of cytokinesis 9)
- DPYSL3 (dihydropyrimidinase like 3)
- ECHDC2 (enoyl-CoA hydratase domain containing 2)
- EDIL3 (EGF like and discoidin domains 3)
- EEF2K (eukaryotic elongation factor 2 kinase)
- EFHD1 (EF-hand domain family member D1)
- ELAPOR2 (endosome-lysosome associated apoptosis and autophagy regulator family member 2)
- ENOX2 (ecto-NOX disulfide-thiol exchanger 2)
- EXT1 (exostosin glycosyltransferase 1)
- FAM135B (family with sequence similarity 135 member B)
- FGD4 (FYVE, RhoGEF and PH domain containing 4)
- FGF14 (fibroblast growth factor 14)
- FREM1 (FRAS1 related extracellular matrix 1)
- GALR1 (galanin receptor 1)
- GNB5 (G protein subunit beta 5)
- GPI (glucose-6-phosphate isomerase)
- GRB10 (growth factor receptor bound protein 10)
- GRID2 (glutamate ionotropic receptor delta type subunit 2)
- GSN (gelsolin)
- HMGCLL1 (3-hydroxy-3-methylglutaryl-CoA lyase like 1)
- HS3ST2 (heparan sulfate-glucosamine 3-sulfotransferase 2)
- KALRN (kalirin RhoGEF kinase)
- KCNT2 (potassium sodium-activated channel subfamily T member 2)
- KIF13B (kinesin family member 13B)
- KLF12 (KLF transcription factor 12)
- KLF7 (KLF transcription factor 7)
- LAMA3 (laminin subunit alpha 3)
- LDLRAD4 (low density lipoprotein receptor class A domain containing 4)
- LHFPL6 (LHFPL tetraspan subfamily member 6)
- MAMDC2 (MAM domain containing 2)
- MED13L (mediator complex subunit 13L)
- MEOX2 (mesenchyme homeobox 2)
- MFAP5 (microfibril associated protein 5)
- MTSS1 (MTSS I-BAR domain containing 1)
- MTUS1 (microtubule associated scaffold protein 1)
- MYO1D (myosin ID)
- MYO1E (myosin IE)
- NFATC2 (nuclear factor of activated T cells 2)
- NIBAN1 (niban apoptosis regulator 1)
- NOX4 (NADPH oxidase 4)
- NPAS3 (neuronal PAS domain protein 3)
- OGFRL1 (opioid growth factor receptor like 1)
- PCOLCE2 (procollagen C-endopeptidase enhancer 2)
- PCSK6 (proprotein convertase subtilisin/kexin type 6)
- PDGFD (platelet derived growth factor D)
- PDZD2 (PDZ domain containing 2)
- PI16 (peptidase inhibitor 16)
- PLEKHH2 (pleckstrin homology, MyTH4 and FERM domain containing H2)
- PLXDC2 (plexin domain containing 2)
- PLXNA2 (plexin A2)
- PODN (podocan)
- POSTN (periostin)
- PRKX (protein kinase cAMP-dependent X-linked catalytic subunit)
- PRKY (protein kinase Y-linked (pseudogene))
- PRR16 (proline rich 16)
- PTPRG (protein tyrosine phosphatase receptor type G)
- PTPRT (protein tyrosine phosphatase receptor type T)
- RAMP2 (receptor activity modifying protein 2)
- SGIP1 (SH3GL interacting endocytic adaptor 1)
- SHISA6 (shisa family member 6)
- SHROOM3 (shroom family member 3)
- SLC41A2 (solute carrier family 41 member 2)
- SNCAIP (synuclein alpha interacting protein)
- SPRED2 (sprouty related EVH1 domain containing 2)
- STK17B (serine/threonine kinase 17b)
- STON2 (stonin 2)
- SULF1 (sulfatase 1)
- SYNPO2 (synaptopodin 2)
- THSD4 (thrombospondin type 1 domain containing 4)
- TMEM132B (transmembrane protein 132B)
- TMEM132C (transmembrane protein 132C)
- TSC22D3 (TSC22 domain family member 3)
- UAP1 (UDP-N-acetylglucosamine pyrophosphorylase 1)
- USP53 (ubiquitin specific peptidase 53)
- XYLT1 (xylosyltransferase 1)
- ZBTB16 (zinc finger and BTB domain containing 16)
- ZNF407 (zinc finger protein 407)

Study: PMC9528698
